# abnormal protein phosphorylation

Organism: Xenopus laevis
Source: Xenbase phenotype annotations

Abnormal protein phosphorylation.

Genes whose perturbation gives this phenotype (14):
- dicer1.L (dicer 1, ribonuclease III L homeolog): morpholino injection PMID:24733901
- dicer1.S (dicer 1, ribonuclease III S homeolog): morpholino injection PMID:24733901
- fgfr1.L (fibroblast growth factor receptor 1 L homeolog): mRNA injection PMID:26593959
- fgfr1.S (fibroblast growth factor receptor 1 S homeolog): mRNA injection PMID:26593959
- gdf6.L (growth differentiation factor 6 L homeolog): morpholino injection PMID:17010201
- gdf6.S (growth differentiation factor 6 S homeolog): morpholino injection PMID:17010201
- krasl.L (KRAS proto-oncogene, GTPase like L homeolog): mRNA injection PMID:34111402
- krasl.S (KRAS proto-oncogene, GTPase like S homeolog): mRNA injection PMID:34111402
- lif.L (LIF, interleukin 6 family cytokine L homeolog): mRNA injection PMID:30578761
- lif.S (LIF, interleukin 6 family cytokine S homeolog): mRNA injection PMID:30578761
- raf1.L (Raf-1 proto-oncogene, serine/threonine kinase L homeolog): mRNA injection PMID:37066513
- raf1.S (Raf-1 proto-oncogene, serine/threonine kinase S homeolog): mRNA injection PMID:37066513
- spry2.L (sprouty RTK signaling antagonist 2 L homeolog): morpholino injection PMID:32792568
- spry2.S (sprouty RTK signaling antagonist 2 S homeolog): morpholino injection PMID:32792568

Identifier: XPO:0131724
